prepupal cuticle
Drosophila melanogaster, FlyBase phenotype annotations (phenotypic class, or the anatomical structure affected)

Cuticle of the prepupal stage.

Identifier: FBbt:00004990
Parent terms: is a cuticle; part of prepupal integumentary system

Genes whose perturbation gives this phenotype (2):
- dlg1 (discs large 1): dlg1<9>
- l(1)lpr-1 (lethal (1) lpr-1): l(1)lpr-1<1>
